Organism: Drosophila melanogaster
Source: FlyEnrichr library GO Biological Process 2018
Set type: genes annotated to a Gene Ontology biological process

Genes (10):
- CG17807 (uncharacterized protein)
- fid (fire dancer)
- CG18528 (uncharacterized protein)
- Ctu1 (Cytosolic thiouridylase subunit 1)
- CG5292 (uncharacterized protein)
- Dph4 (Diphthamide biosynthesis 4)
- l(1)G0020 (lethal (1) G0020)
- Ctu2 (Cytosolic thiouridylase subunit 2)
- Dph3 (Diphthamide biosynthesis 3)
- CG4610 (uncharacterized protein)

Gene set: tRNA wobble base modification (GO:0002097)
